Phenotype: inviable elongated cell with fragmented nucleus and mitotic cell cycle arrest in interphase during cellular response to UV
Species: Schizosaccharomyces pombe
Database: PomBase single-locus phenotype annotations
Description: A cell morphology phenotype in which a vegetative cell is inviable and elongated, has a nucleus that is broken into multiple small fragments, and progression through the mitotic cell cycle is arrested in interphase during a cellular response to ultraviolet light. The cell contains no septum.
Identifier: FYPO:0005422
Synonyms: elongated inviable cell with fragmented nucleus and mitotic cell cycle arrest in interphase during cellular response to UV during vegetative growth; elongated inviable vegetative cell with fragmented nucleus and mitotic cell cycle arrest in interphase during cellular response to UV; inviable elongated mononucleate aseptate vegetative cell with fragmented nucleus and cell cycle arrest in mitotic interphase during cellular response to UV; inviable elongated vegetative cell with fragmented nucleus and mitotic cell cycle arrest in interphase during cellular response to UV; inviable elongated vegetative cell with fragmented nucleus and mitotic interphase arrest during cellular response to UV; lethal; elongated vegetative cell with fragmented nucleus and mitotic cell cycle arrest in interphase during cellular response to UV
Parent terms: is a inviable elongated cell with fragmented nucleus and mitotic cell cycle arrest in interphase

Genes whose perturbation gives this phenotype (1):
- pds5 (sister chromatid cohesion factor Pds5): pds5delta (deletion, microscopy) PMID:11861765
